# PIAS1

Organism: Homo sapiens
Source: miEAA, NPInter mature

microRNAs (13):
hsa-miR-139-3p hsa-miR-140-3p hsa-miR-143-3p hsa-miR-155-3p hsa-miR-299-3p hsa-miR-431-5p hsa-miR-4458 hsa-miR-4500 hsa-miR-4770 hsa-miR-506-3p hsa-miR-532-3p hsa-miR-6088 hsa-miR-7-2-3p
